Organism: Homo sapiens
Source: Enrichr library Rummagene kinases
Set type: gene sets mined from supplementary tables of open-access papers
Resource: https://rummagene.com/

Genes (62):
AACS, AAK1, ALG12, ANKRD13C, ASPRV1, ATM, CENPN, CES3, CHCHD6, CLK4, CLSTN2, CTBS, DAP, FAAP20, FAM174A, FEM1C, FZR1, GFAP, HDAC4, HSD17B8, INPP5A, IRF2, KPNA6, MACROD1, MACROH2A1,
MAP3K10, MASTL, MRPL23, MSRB1, NKPD1, NPEPPS, PARPBP, PI4K2A, PLCB3, PNKP, PRDM4, PSMB1, RFXAP, RTKN2, SCFD2, SEMA4F, SFXN5, SHANK2, SLC36A1, SLC39A9, SND1, SSH2, SUMO3, SUPT16H, TBCD,
TFAP2A, THOC3, TNRC6A, TOMM6, TPX2, TXLNA, UVSSA, VAC14, YWHAG, ZBTB35, ZFHX3, ZHX2

Gene set: PMC7368985-12885 2020 7100 MOESM4 ESM.xlsx-ER HER2--Unnamed 11 ERBB2
Study: PMC7368985
